MEK inhibitor II
Homo sapiens, Probes & Drugs

Targets (4):
- MAP2K1 (mitogen-activated protein kinase kinase 1): inhibitor; biochemical pActivity 6.42
- MAP3K8 (mitogen-activated protein kinase kinase kinase 8): inhibitor; biochemical pActivity 7.3
- MAPK3 (mitogen-activated protein kinase 3): biochemical pActivity 4.08
- RAF1 (Raf-1 proto-oncogene, serine/threonine kinase): biochemical pActivity 4.46
